# ESCRT I complex

Organism: Danio rerio
Source: Gene Ontology annotations
Aspect: cellular component
Evidence codes: IBA biological aspect of ancestor; IEA electronic annotation

An endosomal sorting complex required for transport. It consists of the class E vacuolar protein sorting (Vps) proteins and interacts with ubiquitinated cargoes.

Genes annotated directly (9):
- mvb12a (multivesicular body subunit 12A): part of, IEA; IBA
- mvb12bb (multivesicular body subunit 12Bb): part of, IBA
- tsg101b (tumor susceptibility 101b): part of, IBA
- ubap1 (ubiquitin associated protein 1): part of, IEA; IBA
- ubap1la (ubiquitin associated protein 1-like a): part of, IEA; IBA
- ubap1lb (ubiquitin associated protein 1-like b): part of, IEA
- uevld (UEV and lactate/malate dehyrogenase domains): part of, IBA
- vps37ba (VPS37B subunit of ESCRT-I a): part of, IBA; IEA
- vps37d (VPS37D subunit of ESCRT-I): part of, IBA; IEA

Identifier: GO:0000813
Parent terms: is a ESCRT complex; is a membrane protein complex; part of endosome membrane
